Phenotype: abnormal rostral migratory stream morphology
Species: Mus musculus
Database: Mouse Genome Informatics, Mammalian Phenotype annotations of single-gene genotypes
Description: any structural anomaly of the transient structure formed by neurons migrating from the subventricular zone into the olfactory bulbs
Identifier: MP:0004279
Parent terms: is a abnormal olfactory bulb development

Genes whose perturbation gives this phenotype (15):
- Ccdc88a (coiled coil domain containing 88A): Ccdc88a<tm1Mat>/Ccdc88a<tm1Mat> PMID:21632933; Ccdc88a<tm3.1Mat>/Ccdc88a<tm3.1Mat> PMID:21632933
- Cckar (cholecystokinin A receptor): Cckar<tm1Kpn>/Cckar<tm1Kpn> PMID:18305161
- Dab1 (disabled 1): Dab1<tm2Cpr>/Dab1<tm2Cpr> PMID:17494763; Dab1<tm1Cpr>/Dab1<tm1Cpr> PMID:17494763
- Dcx (doublecortin): Dcx<tm1.2Ffr>/Y PMID:16571605
- Dlx5 (distal-less homeobox 5): Dlx5<tm1Jlr>/Dlx5<tm1Jlr> PMID:12533617
- Fezf1 (Fez family zinc finger 1): Fezf1<tm1Hibi>/Fezf1<tm1Hibi> PMID:16540508
- Id2 (inhibitor of DNA binding 2): Id2<tm1Mcha>/Id2<tm1Mcha> PMID:19109490
- Lrp8 (low density lipoprotein receptor-related protein 8, apolipoprotein e receptor): Lrp8<tm1Her>/Lrp8<tm1Her> PMID:17494763
- Npy1r (neuropeptide Y receptor Y1): Npy1r<tm1.1Wpg>/Npy1r<tm1.1Wpg> PMID:18305161
- Npy2r (neuropeptide Y receptor Y2): Npy2r<tm1.1Hhz>/Npy2r<tm1.1Hhz> PMID:18305161
- Olig3 (oligodendrocyte transcription factor 3): Olig3<tm1Qiu>/Olig3<tm1Qiu> PMID:18829970
- Plxnb2 (plexin B2): Plxnb2<tm1Matl>/Plxnb2<tm1Matl> PMID:23175841
- Prok2 (prokineticin 2): Prok2<tm1Qyz>/Prok2<tm1Qyz> PMID:15976302
- Reln (reelin): Reln<rl-Orl>/Reln<rl-Orl> PMID:17494763
- Vax1 (ventral anterior homeobox 1): Vax1<tm1Grl>/Vax1<tm1Grl> PMID:15590934
